Therapeutic Target Database, clinical trial target

Drugs by highest clinical status
Phase 1: ACE-041 (modulator)

Function: Potent circulating inhibitor of angiogenesis. Couldbe involved in bone formation. Signals through the type I activin receptor ACVRL1 but not other Alks. Signaling through SMAD1 in endothelial cells requires TGF-beta coreceptor endoglin/ENG.
Class: Growth factor
Synonyms: GDF2; Bone morphogenetic protein 9; BMP9
Gene: GDF2
Target: Growth/differentiation factor 2 (GDF2)
